Gene list: TFG1
Organism: Saccharomyces cerevisiae
Source: YeastEnrichr library PPI Hubs BioGRID 2018
Set type: interaction partners of the named gene

Genes (51):
- SPT5 (transcription elongation factor SPT5)
- TPK1 (cAMP-dependent protein kinase catalytic subunit TPK1)
- DHH1 (DExD/H-box ATP-dependent RNA helicase DHH1)
- RPN11 (proteasome regulatory particle lid subunit RPN11)
- SET2 (histone methyltransferase SET2)
- RPB5 (DNA-directed RNA polymerase core subunit RPB5)
- CDC28 (cyclin-dependent serine/threonine-protein kinase CDC28)
- RPC82 (DNA-directed RNA polymerase III subunit C82)
- TPK2 (cAMP-dependent protein kinase catalytic subunit TPK2)
- URN1 (Urn1p)
- SMT3 (SUMO family protein SMT3)
- CCR4 (CCR4-NOT core exoribonuclease subunit CCR4)
- CDC73 (Cdc73p)
- TFG2 (transcription factor IIF subunit TFG2)
- YCF1 (ATP-binding cassette glutathione S-conjugate transporter YCF1)
- UBP3 (mRNA-binding ubiquitin-specific protease UBP3)
- TAF1 (histone acetyltransferase)
- TFB4 (TFIIH/NER complex subunit TFB4)
- RPB10 (DNA-directed RNA polymerase core subunit RPB10)
- TOM1 (E3 ubiquitin-protein ligase TOM1)
- RPB7 (DNA-directed RNA polymerase II subunit RPB7)
- ESS1 (peptidylprolyl isomerase ESS1)
- SPT4 (transcription elongation factor SPT4)
- TAF14 (TATA-binding protein-associated factor TAF14)
- RPB11 (DNA-directed RNA polymerase II core subunit RPB11)
- TFG1 (transcription factor IIF subunit TFG1)
- RPB4 (DNA-directed RNA polymerase II subunit RPB4)
- PUF3 (mRNA-binding protein PUF3)
- RPB8 (DNA-directed RNA polymerase core subunit RPB8)
- HHT2 (histone H3)
- RPC10 (DNA-directed RNA polymerase core subunit RPC10)
- NAB2 (mRNA-binding protein NAB2)
- BFR1 (Bfr1p)
- RPB3 (DNA-directed RNA polymerase II core subunit RPB3)
- NAF1 (RNA-binding snoRNP assembly protein)
- AIM4 (Aim4p)
- GIS2 (mRNA-binding translational activator GIS2)
- RPO26 (DNA-directed RNA polymerase core subunit RPO26)
- TFA1 (transcription factor TFIIE subunit TFA1)
- HHT1 (histone H3)
- RTC3 (Rtc3p)
- ASR1 (ubiquitin-protein ligase ASR1)
- FCP1 (protein serine/threonine phosphatase)
- RPO21 (DNA-directed RNA polymerase II core subunit RPO21)
- SRB4 (Srb4p)
- TFA2 (transcription factor TFIIE subunit TFA2)
- RPB9 (DNA-directed RNA polymerase II core subunit RPB9)
- NPA3 (GTPase NPA3)
- SBP1 (Sbp1p)
- RSP5 (NEDD4 family E3 ubiquitin-protein ligase)
- RPB2 (DNA-directed RNA polymerase II core subunit RPB2)
